# CD4+ T cell, Blood, Early T-cell progenitor acute lymphoblastic leukemia

Organism: Homo sapiens
Source: CellMarker 2.0
Tissue: Blood
Condition: Early T-cell progenitor acute lymphoblastic leukemia

Marker genes (4):
- CCR7 (C-C motif chemokine receptor 7): experiment (PMID 33227818)
- CD4 (CD4 molecule): experiment (PMID 33227818)
- EEIG1 (estrogen-induced osteoclastogenesis regulator 1): experiment (PMID 33227818)
- IL7R (interleukin 7 receptor): experiment (PMID 33227818)

Cell Ontology: CL:0000624
Papers: Single-cell RNA-seq reveals developmental plasticity with coexisting oncogenic states and immune evasion programs in ETP-ALL. Blood 2020 (PMID 33227818)
